Organism: Saccharomyces cerevisiae S288C
Source: Saccharomyces Genome Database phenotype annotations

Genes whose perturbation gives this phenotype (1):
- UBI4 (ubiquitin): null, classical genetics PMID:29116578

Phenotype: protein activity: decreased (paraquat)
Parent terms: is a protein activity: decreased
